RBM10
Homo sapiens, miEAA, NPInter mature

microRNAs (4):
hsa-miR-615-3p, hsa-miR-1226-3p, hsa-miR-186-3p, hsa-miR-324-3p
